Organism: Arabidopsis thaliana
Source: Gene Ontology annotations
Aspect: cellular component
Evidence codes: IBA biological aspect of ancestor; IEA electronic annotation

Genes annotated directly (2):
- AT2G45730 (eukaryotic initiation factor 3 gamma subunit family protein): part of, IEA; IBA
- AT5G14600 (S-adenosyl-L-methionine-dependent methyltransferases superfamily protein): part of, IEA

GO term: tRNA (m1A) methyltransferase complex
A protein complex involved in the catalysis of the formation of the modified nucleotide 1-methyladenosine (m1A) in tRNA. In yeast, it is a heterotetramer of two subunits, Gcd10p and Gcd14p, while in bacteria and archaea it is a homotetramer.
Identifier: GO:0031515
Parent terms: is a tRNA methyltransferase complex
